# mesenchymal to epithelial transition involved in metanephric renal vesicle formation

Organism: Gallus gallus
Source: Gene Ontology annotations
Aspect: biological process
Evidence codes: IEA electronic annotation

A transition where a mesenchymal cell establishes apical/basolateral polarity,forms intercellular adhesive junctions, synthesizes basement membrane components and becomes an epithelial cell that will contribute to the shaping of the metanephric renal vesicle.

Genes annotated directly (1):
- SMO (smoothened, frizzled class receptor): involved in, IEA

Identifier: GO:0072285
Parent terms: is a mesenchymal to epithelial transition involved in metanephros morphogenesis; part of metanephric renal vesicle formation
